Organism: Danio rerio
Source: FishEnrichr library Phenotype GeneRIF
Set type: genes linked to the term through PubMed papers that mention both

Genes (9):
hdac1, irf6, isl2a, kdr, mcu, myd88, rbpja, stat6, tbk1

Gene list: protein kinase regulator activity
